Organism: Danio rerio
Source: Gene Ontology annotations
Aspect: molecular function
Evidence codes: IBA biological aspect of ancestor; IEA electronic annotation

Genes annotated directly (2):
- steap3 (STEAP family member 3, metalloreductase): enables, IBA
- steap4 (STEAP family member 4): enables, IEA; IBA

GO term: ferric-chelate reductase (NADPH) activity
Catalysis of the reaction: 2 a Fe(II)-siderophore + NADP+ + H+ = 2 a Fe(III)-siderophore + NADPH.
Identifier: GO:0052851
Synonyms: ferric reductase, NADPH-dependent activity
Parent terms: is a ferric-chelate reductase activity
